# ERGOTAMINE TARTRATE

Organism: Homo sapiens
Source: Harmonizome dataset DGIdb Drug Targets 2026
Set type: drug
Association: protein-drug associations by data aggregation and curation
Measurement: association by data aggregation

Genes (7):
ADRA2B HTR1D ADRA1B ADRA1D ADRA2A ADRA2C ADRA1A

Link: https://dgidb.org/results?searchType=drug&searchTerms=ERGOTAMINE TARTRATE
